Organism: Homo sapiens
Source: Enrichr library Jensen COMPARTMENTS
Set type: proteins located in a subcellular compartment
Resource: http://compartments.jensenlab.org/

Genes (79):
ADIPOQ ADIPOR1 ADIRF AGXT ALB AMD1 AMH AOC3 BBS2 CA5B CCDC39 CCDC40 CD34 CD4 CFD CMAS CRP CSF3 CST3 CTDSP2 CTF1 CYP2D6 CYS1 DKK3 DUSP3
EDN2 EPHA3 ESPN FGF19 FGFR1 GAK GCG GDF1 GGT1 GGT2P GHRL HELB HSD11B1 IGF1 IGFBP1 IL6 INS INSM1 KLB KLK3 LEP LLGL1 LRSAM1 LTA MAPK8IP1
NBEAL2 NKX2-6 NONO NUDT1 PES1 PKHD1 PNPLA3 PPIG PRL PTPRN RBP4 RDH11 REG1A RETN RPL24 RRH SAMHD1 SERPINE1 SFRP1 SFRP4 SHBG SLC13A2 SLC13A5 SLC34A1 SLCO1B1
TRARG1 VPS72 WDFY2 WHR1

Gene set: Median body
